ESCRT I complex
Schizosaccharomyces pombe, Gene Ontology annotations

An endosomal sorting complex required for transport. It consists of the class E vacuolar protein sorting (Vps) proteins and interacts with ubiquitinated cargoes.

Identifier: GO:0000813
Parent terms: is a ESCRT complex; is a membrane protein complex; part of endosome membrane
Aspect: cellular component
Evidence codes: IBA biological aspect of ancestor; IEA electronic annotation; ISO sequence orthology

Genes annotated directly (2):
- vps28 (ESCRT-I subunit protein VPS28): part of, IEA; IBA
- sst6 (ESCRT I complex subunit Vps23): part of, ISO PMID:14745133
